Organism: Homo sapiens
Source: Enrichr library GlyGen Glycosylated Proteins 2022
Set type: proteins carrying a glycan
Resource: https://www.glygen.org/

Genes (61):
- SERPINA1 (serpin family A member 1)
- TF (transferrin)
- DCN (decorin)
- PIGR (polymeric immunoglobulin receptor)
- VTN (vitronectin)
- CD4 (CD4 molecule)
- CFH (complement factor H)
- ITIH4 (inter-alpha-trypsin inhibitor heavy chain 4)
- AFP (alpha fetoprotein)
- EPO (erythropoietin)
- REN (renin)
- ICAM3 (intercellular adhesion molecule 3)
- APOD (apolipoprotein D)
- LTBP1 (latent transforming growth factor beta binding protein 1)
- AFM (afamin)
- NAGA (alpha-N-acetylgalactosaminidase)
- EGFR (epidermal growth factor receptor)
- TFRC (transferrin receptor)
- LRG1 (leucine rich alpha-2-glycoprotein 1)
- ORM1 (orosomucoid 1)
- PTPRC (protein tyrosine phosphatase receptor type C)
- PPP6R3 (protein phosphatase 6 regulatory subunit 3)
- THBS1 (thrombospondin 1)
- PTGDS (prostaglandin D2 synthase)
- LCAT (lecithin-cholesterol acyltransferase)
- LGALS3BP (galectin 3 binding protein)
- LAMP2 (lysosome associated membrane protein 2)
- CLU (clusterin)
- IFNG (interferon gamma)
- F10 (coagulation factor X)
- LTF (lactotransferrin)
- PLG (plasminogen)
- UMOD (uromodulin)
- LAMP1 (lysosome associated membrane protein 1)
- ADAM17 (ADAM metallopeptidase domain 17)
- ITGB1 (integrin subunit beta 1)
- PSAP (prosaposin)
- AMBP (alpha-1-microglobulin/bikunin precursor)
- HP (haptoglobin)
- SCARB2 (scavenger receptor class B member 2)
- BGN (biglycan)
- ALPI (alkaline phosphatase, intestinal)
- ORM2 (orosomucoid 2)
- CGB3 (chorionic gonadotropin subunit beta 3)
- NUP98 (nucleoporin 98 and 96 precursor)
- SUMF2 (sulfatase modifying factor 2)
- SELL (selectin L)
- AHSG (alpha 2-HS glycoprotein)
- FBN1 (fibrillin 1)
- NPC1 (NPC intracellular cholesterol transporter 1)
- HSPG2 (heparan sulfate proteoglycan 2)
- KNG1 (kininogen 1)
- CGA (glycoprotein hormones, alpha polypeptide)
- PRICKLE1 (prickle planar cell polarity protein 1)
- HPX (hemopexin)
- CEL (carboxyl ester lipase)
- FN1 (fibronectin 1)
- APOH (apolipoprotein H)
- ITGA5 (integrin subunit alpha 5)
- COL6A3 (collagen type VI alpha 3 chain)
- VWF (von Willebrand factor)

Gene set: G20425TQ
